# MLX (MAX dimerization protein MLX)

Organism: Homo sapiens
Source: ChEA3 tissue library, muscle
Content: genes co-expressed with the factor in samples of this tissue

Co-expressed genes (300):
MRPS18B, TMEM11, MRPS18A, LSM10, CHCHD4, HAX1, COQ3, MRPL16, SDHB, NDUFB4, TIMM21, MRPS7, SDHD, PAM16, MRPL24, MRPS24, RPP25L, MRPL14, NDUFA7, SNAPIN, CYSTM1, DHPS, LTAP1, ATP5MC1, EIF3K,
GRPEL1, NDUFB10, RTN4IP1, POLR2I, NDUFAF1, FUNDC2, NDUFS3, NTMT1, TXN2, MRPL40, BCL7B, UBL4A, SAMM50, NDUFC1, PRKAG1, LIN7B, POLR2J, TMEM186, FBXO6, XTBD1, HCCS, ECI2, DRG1, MRPL58, PHYH,
DUSP13B, EIF4EBP3, EMC6, NDUFAB1, NPRL2, DBNDD2, BOLA3, MRPS35, MRPL34, MRPL43, SUCLG1, SPATA24, NDUFA8, UQCC6, MPC1, RP11-178C3.1, RWDD2B, SNRNP25, CISD3, NDUFB9, LYSET, PDCD2L, ECHS1, ASB12, ST3GAL3,
MDH2, CYC1, TACO1, COA6, SLC25A11, PRADC1, NDUFB3, PPID, OXSM, HIGD1B, NDUFB7, EOLA1, MRPS33, COA8, DNAJC19, UQCRFS1, ETFRF1, UQCC5, NUDT8, MICOS13, ZNF511, MIF4GD, BTBD6, FIS1, DEDD,
MKKS, PCMT1, COPS4, SMDT1, GTF3A, SFXN4, FMC1, PSMB6, IMPA2, EMC4, ZC3HC1, TMEM143, HMGCL, MTERF3, COQ9, TECR, MRPL38, MRPL15, POLR3GL, NDUFS8, C15orf61, HIGD2A, GOT2, DDO, HADH,
AIMP2, COQ10A, MRPL11, MRPL1, NDUFS4, SLC25A38, METTL22, MSRB1, C6orf136, NDUFB2, GTF3C6, COX10, MYPOP, UQCR11, PSMF1, ACYP2, SMCO1, RILP, PLGRKT, ENDOG, COQ6, SMIM20, TMEM203, COQ5, LMO1,
CKMT2, SIRT4, MRPL33, COXFA4, MECR, MRPL41, TMEM177, UBAC1, FKBP3, ATP5MC2, METAP1D, DHRS7C, TIMMDC1, ECSIT, ACADS, MAF1, SLC25A20, DNAJA3, ESRRA, CCDC28B, IFRD2, COX8A, NDUFB8, FAM220A, DEXI,
MRPL20, ECH1, C11orf71, TMEM233, TUBA8, MRPS16, UQCRQ, CISD1, PLPBP, ST6GALNAC2, PARK7, PRDX3, ATP5PO, MGST2, HINT2, FXN, COX4I1, MB, SPRYD7, VDAC3, SNRNP35, DNAJB6, MRPL2, MRPS10, TOMM7,
MRM3, COPS5, CKM, SCN1B, TM6SF1, ICAM3, CUTC, PLAAT1, NFS1, ARAF, NDUFAF4, MALSU1, HADHB, CLYBL, ELP5, TIMM23, YIPF7, MACROD1, FBP2, PAQR4, LRRC20, UBE2B, MRPS28, GPN3, UBL7,
LSMEM1, CHCHD2, TUSC2, CIAO2B, ENSA, NABP2, CHCHD3, COX4I2, ATPAF2, PGAM2, EBAG9, LDHD, SPR, LCMT1, TOMM40L, HEBP2, HIBADH, UQCR10, COQ2, HOXC9, TSFM, MTLN, FAM50B, PGP, TMOD4,
FITM1, SHISA4, ETFA, APOO, NDUFS2, COX6A2, ZNF32, NDUFB11, UBE2D4, OXA1L, ZNF524, PPM1J, SUCLA2, EIF2B3, HYAL1, C19orf47, MESP1, NDUFA3, MRPS9, UQCRB, RPUSD4, ALKBH7, CATSPER3, BANF1, ISCU,
COX7A1, SIRT2, SLC25A4, LIAS, ENO3, TRPT1, PREB, KRT8P12, DNASE1L1, ECHDC3, ACADM, ZMYND12, PEX12, ACAT1, ANXA7, PCGF1, NDUFA12, COX5A, MAOB, NMNAT3, KCMF1, AAMDC, TMEM126A, ATG4D, C3orf18
